# positive regulation of hair cycle

Organism: Homo sapiens
Source: miEAA, miRPathDB GO Biological process mature

microRNAs (2):
- hsa-miR-148a-3p
- hsa-miR-422a
